Organism: Homo sapiens
Source: Human Phenotype Ontology gene annotations

Genes with this phenotype in their diseases (15):
- KIT (KIT proto-oncogene, receptor tyrosine kinase): Cutaneous mastocytoma (ORPHA:79455, frequent)
- PDGFRB (platelet derived growth factor receptor beta): acroosteolysis-keloid-like lesions-premature aging syndrome (OMIM:601812, 1/4)
- BCL6 (BCL6 transcription repressor): Follicular lymphoma (ORPHA:545, occasional)
- ASAH1 (N-acylsphingosine amidohydrolase 1): Spinal muscular atrophy-progressive myoclonic epilepsy syndrome (ORPHA:2590)
- GJB2 (gap junction protein beta 2): KID syndrome (ORPHA:477, very rare)
- HLA-DRB1 (major histocompatibility complex, class II, DR beta 1): Follicular lymphoma (ORPHA:545, occasional); Sarcoidosis (ORPHA:797, frequent)
- BCL2 (BCL2 apoptosis regulator): Follicular lymphoma (ORPHA:545, occasional)
- KIF1B (kinesin family member 1B): neuroblastoma, susceptibility to, 1 (OMIM:256700)
- PORCN (porcupine O-acyltransferase): Focal dermal hypoplasia (ORPHA:2092, frequent)
- GLMN (glomulin): Glomuvenous malformation (ORPHA:83454, frequent)
- PTPN6 (protein tyrosine phosphatase non-receptor type 6): Sweet syndrome (ORPHA:3243, very frequent)
- IGH (immunoglobulin heavy locus): Follicular lymphoma (ORPHA:545, occasional)
- GJB6 (gap junction protein beta 6): KID syndrome (ORPHA:477, very rare)
- BTNL2 (butyrophilin like 2): Sarcoidosis (ORPHA:797, frequent)
- MEFV (MEFV innate immunity regulator, pyrin): Sweet syndrome (ORPHA:3243, very frequent)

Further genes annotated to more specific terms (108):
- ENPP1 (ectonucleotide pyrophosphatase/phosphodiesterase 1)
- PDGFB (platelet derived growth factor subunit B)
- ABCA1 (ATP binding cassette subfamily A member 1)
- ABCG8 (ATP binding cassette subfamily G member 8)
- LEMD3 (LEM domain containing 3)
- LSS (lanosterol synthase)
- B2M (beta-2-microglobulin)
- APOA2 (apolipoprotein A2)
- PDE11A (phosphodiesterase 11A)
- TNFRSF11B (TNF receptor superfamily member 11b)
- FGFR2 (fibroblast growth factor receptor 2)
- FUS (FUS DNA/RNA binding protein)
- PTEN (phosphatase and tensin homolog)
- GLA (galactosidase alpha)
- TSC2 (TSC complex subunit 2)
- DDIT3 (DNA damage inducible transcript 3)
- EXTL3 (exostosin like glycosyltransferase 3)
- TTPA (alpha tocopherol transfer protein)
- FBN1 (fibrillin 1)
- IARS2 (isoleucyl-tRNA synthetase 2, mitochondrial)
- MYSM1 (Myb like, SWIRM and MPN domains 1)
- PRKAR1A (protein kinase cAMP-dependent type I regulatory subunit alpha)
- DACT1 (dishevelled binding antagonist of beta catenin 1)
- STAT3 (signal transducer and activator of transcription 3)
- LPL (lipoprotein lipase)
- IL12RB1 (interleukin 12 receptor subunit beta 1)
- POMP (proteasome maturation protein)
- HMGA2 (high mobility group AT-hook 2)
- APOA1 (apolipoprotein A1)
- IFNGR1 (interferon gamma receptor 1)
- MMP14 (matrix metallopeptidase 14)
- CYP27A1 (cytochrome P450 family 27 subfamily A member 1)
- RAF1 (Raf-1 proto-oncogene, serine/threonine kinase)
- STAT4 (signal transducer and activator of transcription 4)
- PHOX2B (paired like homeobox 2B)
- IDH1 (isocitrate dehydrogenase (NADP(+)) 1)
- COL7A1 (collagen type VII alpha 1 chain)
- TEK (TEK receptor tyrosine kinase)
- MMEL1 (membrane metalloendopeptidase like 1)
- BRAF (B-Raf proto-oncogene, serine/threonine kinase)
- FGFR1 (fibroblast growth factor receptor 1)
- POU2AF1 (POU class 2 homeobox associating factor 1)
- AKT1 (AKT serine/threonine kinase 1)
- FAS (Fas cell surface death receptor)
- ALK (ALK receptor tyrosine kinase)
- MYCN (MYCN proto-oncogene, bHLH transcription factor)
- IL23R (interleukin 23 receptor)
- PPP1R17 (protein phosphatase 1 regulatory subunit 17)
- LIN28B (lin-28 RNA binding posttranscriptional regulator B)
- ACVR1 (activin A receptor type 1)
- OCRL (OCRL inositol polyphosphate-5-phosphatase)
- GHR (growth hormone receptor)
- APC (APC regulator of Wnt signaling pathway)
- APOB (apolipoprotein B)
- ATP2A2 (ATPase sarcoplasmic/endoplasmic reticulum Ca2+ transporting 2)
- IL12A-AS1 (IL12A antisense RNA 1)
- UBAC2 (UBA domain containing 2)
- TLR4 (toll like receptor 4)
- PTPN11 (protein tyrosine phosphatase non-receptor type 11)
- IDH2 (isocitrate dehydrogenase (NADP(+)) 2)
- G6PC1 (glucose-6-phosphatase catalytic subunit 1)
- C4A (complement C4A (Chido/Rodgers blood group))
- TNPO3 (transportin 3)
- SPIB (Spi-B transcription factor)
- CYLD (CYLD lysine 63 deubiquitinase)
- EPHX2 (epoxide hydrolase 2)
- APOE (apolipoprotein E)
- SLC37A4 (solute carrier family 37 member 4)
- LMO1 (LIM domain only 1)
- MMP2 (matrix metallopeptidase 2)
- ANTXR2 (ANTXR cell adhesion molecule 2)
- IRF5 (interferon regulatory factor 5)
- SOX5 (SRY-box transcription factor 5)
- NRAS (NRAS proto-oncogene, GTPase)
- HACE1 (HECT domain and ankyrin repeat containing E3 ubiquitin protein ligase 1)
- TNFRSF11A (TNF receptor superfamily member 11a)
- GLS (glutaminase)
- HLA-B (major histocompatibility complex, class I, B)
- COL5A1 (collagen type V alpha 1 chain)
- GNAS (GNAS complex locus)
- ERAP1 (endoplasmic reticulum aminopeptidase 1)
- SALL1 (spalt like transcription factor 1)
- INSR (insulin receptor)
- IL12A (interleukin 12A)
- FERMT3 (FERM domain containing kindlin 3)
- KRAS (KRas proto-oncogene, GTPase)
- CTNNB1 (catenin beta 1)
- CCR1 (C-C motif chemokine receptor 1)
- LTV1 (LTV1 ribosome biogenesis factor)
- ZEB2 (zinc finger E-box binding homeobox 2)
- SPRED1 (sprouty related EVH1 domain containing 1)
- KLRC4 (killer cell lectin like receptor C4)
- PCSK9 (proprotein convertase subtilisin/kexin type 9)
- NAGA (alpha-N-acetylgalactosaminidase)
- PTH1R (parathyroid hormone 1 receptor)
- ECM1 (extracellular matrix protein 1)
- IL10 (interleukin 10)
- KIF11 (kinesin family member 11)
- COL5A2 (collagen type V alpha 2 chain)
- TSC1 (TSC complex subunit 1)
- LDLR (low density lipoprotein receptor)
- COL1A1 (collagen type I alpha 1 chain)
- ABCC6 (ATP binding cassette subfamily C member 6)
- TNFSF15 (TNF superfamily member 15)
- CDK4 (cyclin dependent kinase 4)
- NOTCH3 (notch receptor 3)
- IFNG (interferon gamma)
- MDM2 (MDM2 proto-oncogene)

Phenotype: Skin nodule
Morphologically similar to a papule, but greater than either 10mm in both width and depth, and most frequently centered in the dermis or subcutaneous fat.
Identifier: HP:0200036
Synonyms: Growth of abnormal tissue on or under the skin
Parent terms: is a Localized skin lesion
Child terms with annotated genes: Subcutaneous nodule (84); Nodular changes affecting the eyelids (30); Osteoma cutis (1); Acrokeratosis (3)
